heme binding
Nakaseomyces glabratus CBS 138, Gene Ontology annotations

Binding to a heme, a compound composed of iron complexed in a porphyrin (tetrapyrrole) ring.

Identifier: GO:0020037
Synonyms: haem binding
Parent terms: is a tetrapyrrole binding
Aspect: molecular function
Evidence codes: IEA electronic annotation

Genes annotated directly: enables, IEA (17):
CAGL0F02607g CAGL0I00418g CAGL0K03069g CAGL0L03828g CAGL0M00374g CCP1 Cgai1 Cgai2 Cgai3 COX1 CTA1 CYB2 CYC1 CYT1 ERG11 ERG5 YHB1
